Salivary gland carcinoma
Homo sapiens, Enrichr library DisGeNET

Set type: genes associated with a disease
Resource: https://www.disgenet.org

Genes (14):
- ERBB2 (erb-b2 receptor tyrosine kinase 2)
- RAD52 (RAD52 DNA repair protein)
- PRKDC (protein kinase, DNA-activated, catalytic subunit)
- MDM2 (MDM2 proto-oncogene)
- KIT (KIT proto-oncogene, receptor tyrosine kinase)
- XRCC4 (X-ray repair cross complementing 4)
- EGFR (epidermal growth factor receptor)
- XRCC1 (X-ray repair cross complementing 1)
- ACTN4 (actinin alpha 4)
- CDH1 (cadherin 1)
- CDKN2A (cyclin dependent kinase inhibitor 2A)
- BRCA1 (BRCA1 DNA repair associated)
- SPHK1 (sphingosine kinase 1)
- MTDH (metadherin)
